microRNA set: Highly expressed in Myoblast
Species: Homo sapiens
Database: miEAA, Cellular miRNAome Highly expressed mature

microRNAs (10):
- hsa-miR-222-3p
- hsa-miR-22-3p
- hsa-let-7a-5p
- hsa-miR-21-5p
- hsa-miR-10a-5p
- hsa-let-7f-5p
- hsa-miR-26a-5p
- hsa-miR-27a-3p
- hsa-miR-100-5p
- hsa-let-7b-5p
